# PMC4388387-pone.0122333.s001.xls-HCC38 WTG Down 6h-Unnamed 1

Organism: Homo sapiens
Source: Enrichr library Rummagene signatures
Set type: gene sets mined from supplementary tables of open-access papers
Resource: https://rummagene.com/

Labelled down (158):
FAT4, RARA, DAPK1, PRKCD, ZXDB, BMF, LRRC8C, IRX5, GAS1, TNFAIP2, STON1-GTF2A1L, SORBS2, ZMIZ1, RPS6KA5, CSF1, HLX, SCNN1G, CYP26B1, ATOSA, TNFSF10, BAHCC1, TSHZ2, CYRIA, CREBRF, SNPH,
PDGFRB, FFAR4, CYYR1, B3GALT2, PYY3, RARB, OR4M1, KCNK2, SSBP2, ADORA2A, PNRC1, DBP, WNT7B, TLR1, GIPR, B3GNT7, TSC22D3, MESP2, FHL1, FGFR2, NR3C2, KRT16, FAM13A, FOXI1, OR10G4,
PTGFR, TACR1, DDIT4, G0S2, LIPH, VEGFC, FIGN, RAB9B, ACR, OPRL1, CITED2, HOXC6, ARMCX1, IRX3, BARX2, SIX2, GATA2, SLITRK5, INHBB, NKX1-2, SEMA3E, DIO2, ARHGAP28, DEGS2, IL17RE,
OR10G9, ENTPD8, DLX1, EVI2B, STON1, FBXO32, CELF5, RASD2, NTN4, PELI2, EDN2, PLCD4, LMO3, ZFP36L1, OR4M2B, TLR3, LMCD1, CYP26A1, PTCHD1, IGSF10, ZXDA, ADAMTS3, PDGFRA, PYY, KMO,
OPRK1, SPDEF, SEMA6D, HCAR1, UST, TXNIP, H2AJ, RASSF5, ELF3, MAB21L1, CLDN4, ITGB3, OR4M2, GCNT1, GLCCI1, VWDE, PCDH8, HRCT1, OXT, MMP13, ETS1, UBXN10, HECW2, EPHB3, EPB41L4A,
LRRTM4, ANGPT1, STEAP4, FZD8, GPR139, TFCP2L1, OR10G8, BDKRB2, VEGFA, ALKAL2, VASN, SLC26A2, OLFM4, SRPX2, SLC25A27, FAXDC2, SPTLC3, CLDN8, PIK3R3, NPY1R, NRG4, BHLHE41, DLX2, GPR21, PPP1R3C,
AARD, FITM1, RAP1GAP, GABRE, PEX11A, PLEKHS1, KCNK12, TCP11L2

Study: PMC4388387
